# GO0005658 alpha dna polymerase:primase complex

Organism: Mus musculus
Source: miEAA, miRWalk GO mature

microRNAs (3):
mmu-miR-133a-3p, mmu-miR-1a-3p, mmu-miR-206-3p
